Organism: Homo sapiens
Source: ChEA3 tissue library, hematopoietic
Content: genes co-expressed with the factor in samples of this tissue

Co-expressed genes (300):
CSPG4P13, RP11-611O2.6, CELF4, RP11-548K12.10, ZNF688, LMO3, MTHFD2P1, CSNK1A1P3, OTOF, HINT2P1, CHST5, GPR85, GABBR2, GCM1, KLLN, RP11-404K5.3, AC008686.1, BCDIN3D, PPM1N, PRELID1P3, EMX2, RP11-93O17.2, CACNA1A, SDC3, LIPH,
TRIM72, RP11-96J15.2, RP11-113I24.1, SLC25A48, RP5-1193P9.4, PDGFA, LRP2, HMGN1P14, GRIA4, AC005034.2, CTD-2542C24.2, EMP2, KRTAP22-2, RP11-457I16.4, RPS3AP46, TFAP2C, ANKS1B, RPS27P29, RP11-1081K18.1, PDCD6IPP2, OR2T6, CTRB1, RP11-210L7.1, GRAMD4P6, NOVA1,
RP11-513D4.3, RP11-19N8.6, PLA2G12AP2, CFAP251, ZNF568, RP11-586K12.5, OR2G3, RP1-62D2.4, PCDHB1, ALG14, SPATA4, RP11-484M3.5, MTND1P1, CTD-2062F14.2, RP11-56L13.4, AC073465.2, KCNMB4, MAGEB4, CNKSR2, SYT5, AC004386.3, XTBD1P3, SFI1, EFR3B, AC006445.1,
RBM22P7, FTLP18, PHKBP2, RP11-326A19.2, FABP2, RP11-344E13.1, RP11-226F19.1, CAMK2B, MSX1, RP11-627K11.5, FXYD6P3, AC005042.1, AC006499.9, AC007322.5, AC008622.1, AC008641.1, AC011380.1, AC012363.1, AC016734.1, AC018902.1, AC022210.1, AC026449.1, AC055866.1, AC069499.1, AC073130.2,
AC091304.1, AC098784.1, AC104581.1, AC105009.1, AC126407.1, AL049872.1, AL138751.1, AL158839.1, AL356135.1, AP001888.1, CR759815.1, CR847794.1, CT476828.15, CT476828.7, CT476828.8, CTD-2031P19.4, GU182354.5, GU182358.3, HCG19P, IGHD1-1, IGHD1-14, IGHD1-20, IGHD1-26, IGHD1-7, IGHD1OR15-1A,
IGHD1OR15-1B, IGHD2-21, IGHD4-11, IGHD4-17, IGHD4-23, IGHD4-4, IGHD4OR15-4A, IGHD4OR15-4B, IGHD5-12, IGHD5-18, IGHD5-24, IGHD5-5, IGHD5OR15-5A, IGHD5OR15-5B, IGHD6-13, IGHD6-19, IGHD6-25, IGHD6-6, IGHD7-27, IGHV1OR16-2, IGHVIII-22-2, KRT18P53, NMTRS-TGA3-1, RP1-66C13.2, RP11-145M9.2,
RP11-157B13.10, RP11-23E10.5, RP11-324E6.8, RP11-395E19.5, RP11-432M8.4, RP11-435I10.6, RP11-467N20.8, RP11-552E4.4, RP6-166C19.17, RP6-166C19.18, RP6-166C19.20, RP6-166C19.23, RPL41P5, TRBD1, TRDD1, TRDD2, TRDD3, TSPY16P, USP9YP22, USP9YP24, WI2-1043J20.1, RP11-529J17.5, GS1-388B5.8, IGHVII-62-1, RP11-17E15.1,
AC087651.1, TSPY21P, RP11-483E23.12, RP11-536P16.11, CH17-184J24.5, AC063956.1, AC063956.2, AC087499.8, CTD-2057D4.2, RP11-507A3.1, CT47A6, RP13-177J6.1, RP13-177J6.2, TRAPPC2P9, RP11-105L10.1, RP1-37N7.7, ELOCP13, CTD-2579N5.4, RP11-42I10.3, TSPY18P, TSPY19P, RP11-485B17.12, AC006335.10, CYP3A137P, KRTAP9-11P,
RP5-1193P9.2, GU182354.3, DUX4L12, CH17-223I5.7, AC010154.2, RP4-608O15.3, RP11-790L1.3, RP11-1236K1.11, KRTAP5-14P, AL135842.1, RP11-492L8.1, AP000351.4, RP11-153F5.2, CTB-147N14.7, PRAMEF28P, KSR1P1, RP6-166C19.12, RP6-166C19.13, RP6-166C19.15, RP6-166C19.16, RP6-166C19.19, RP6-166C19.21, RP11-564H18.1, REXO1L4P, RPS27AP14,
RP1-202I21.3, RP11-568A7.1, RP11-932O9.3, SLC25A1P2, RP5-1014O16.9, RP11-160K17.1, AC137527.2, RP1-232L24.5, GU182353.5, RP11-373F14.2, ELOCP5, RP11-657G5.2, RP11-167H9.1, AC010655.1, GU182355.5, ELOCP4, AC009947.2, RP11-1437A8.7, RP11-23E10.7, RP5-901A4.5, RP1-138A5.2, RP11-726G23.8, CTD-2194M22.1, RP11-354K4.1, RP1-209B9.2,
RP11-700E23.3, AGPAT5P1, AC007557.5, RP11-75A5.1, USP9YP8, RP11-144A16.4, GU182352.6, ADGRE4P, RP11-450H5.4, RP11-521D12.4, RP1-107N3.2, RP11-475F14.1, CELF5, RP11-468N14.8, OR9G2P, RP11-14J16.1, CTC-457E21.7, AC007274.5, MTCO3P46, AC009518.3, RP3-393B19.1, RP11-148O7.2, TRIM60P10Y, RP13-359K18.1, RP11-121C1.1,
RP11-51L5.1, ELOCP17, RP11-37O16.8, ZNF877P, IGHVIII-25-1, TAAR7P, WBP1LP5, RCC2P2, MEF2AP1, HLA-DQB3, AC009121.1, RP4-667H12.4, CRPP1, HMGN1P34, ELOCP11, ELOCP16, CTD-2331H12.9, RP11-510N19.3, MTND5P22, MRPS17P3, DEFB117, RPS29P26, AC007274.2, RP5-1021I20.7, ELOCP10

Transcription factor: TBR1 (T-box brain transcription factor 1)
